# queuosine nucleosidase activity

Organism: Gallus gallus
Source: Gene Ontology annotations
Aspect: molecular function
Evidence codes: IEA electronic annotation

Catalysis of the reaction: queuosine 5'-phosphate + H2O = queuine + D-ribose 5-phosphate.

Genes annotated directly (1):
- QNG1 (Q-nucleotide N-glycosylase 1): enables, IEA

Identifier: GO:0106432
Synonyms: queuosine nucleoside glycosylase; tRNA queuosine nucleoside glycosylase
Parent terms: is a purine nucleosidase activity
